Organism: Homo sapiens
Source: Harmonizome dataset HMDB Metabolites of Enzymes
Set type: metabolite
Association: protein-metabolite associations by manual literature curation
Measurement: association by literature curation

Genes (34):
CES1 APOE LIPC CD36 LIPE PNPLA4 LPL MTTP MGLL PNLIPRP1 LIPF SLC27A1 MOGAT1 DGAT1 CEL APOA1 CPT1A PNPLA3 MOGAT3 CETP APOA4 P4HB PLB1 DGAT2 PNLIPRP2
APOA5 CPT2 PNLIP LIPG CPT1B APOC3 APOB MOGAT2 LIPA

Gene list: TG(20:3(5Z,8Z,11Z)/20:3(5Z,8Z,11Z)/18:3(9Z,12Z,15Z))
Link: http://www.hmdb.ca/metabolites/HMDB51096
